Relations of Homo sapiens EXT2 in curated interaction databases, through Pathway Commons

EXT2 interacts with ADAM30 (BioGRID) [PMID 33961781]; AFAP1 (IntAct/BioGRID) [PMID 28514442, 33961781]; ANXA7 (IntAct/BioGRID) [PMID 21900206]; ATE1 (IntAct/BioGRID) [PMID 28514442, 33961781]; BTNL2 (BioGRID) [PMID 33961781]; CANX (BioGRID) [PMID 35271311]; CD1A (BioGRID) [PMID 33961781]; CDKN1A (IntAct/BioGRID) [PMID 21900206]; CFC1 (BioGRID) [PMID 33961781]; CLEC2B (BioGRID) [PMID 33961781]; CLEC2L (BioGRID) [PMID 17353931]; CNTF (IntAct/BioGRID) [PMID 17353931]; CRB1 (IntAct/BioGRID) [PMID 17353931]; CUX1 (IntAct/BioGRID) [PMID 28514442, 33961781]; DCAF15 (BioGRID) [PMID 31452512]; DHH (BioGRID) [PMID 33961781]; DNAJB12 (BioGRID) [PMID 33957083]; DNAJB9 (BioGRID) [PMID 33961781]; DNAJC25 (BioGRID) [PMID 33957083]; ECEL1 (BioGRID) [PMID 33961781]; EDN3 (BioGRID) [PMID 33961781]; EGFR (BioGRID) [PMID 35384245]; ELOC (IntAct/BioGRID) [PMID 17353931]; EXT1 (IntAct/BioGRID/HPRD) [PMID 10639137, 10679296, 28514442, 33961781, 35137078]; EXTL3 (BioGRID) [PMID 33961781].
EXT2 interacts with FABP4 (IntAct/BioGRID) [PMID 17353931]; GAA (BioGRID) [PMID 33961781]; GALNT5 (BioGRID/HPRD) [PMID 10545594]; GGH (BioGRID) [PMID 33961781]; GPIHBP1 (BioGRID) [PMID 33961781]; GSKIP (IntAct/BioGRID) [PMID 21988832]; GXYLT1 (BioGRID) [PMID 33961781]; HLA-C (BioGRID) [PMID 33961781]; HLA-DPB1 (IntAct/BioGRID) [PMID 28514442]; HNF4A (IntAct/BioGRID) [PMID 17353931]; HPN (BioGRID) [PMID 33961781]; HYOU1 (IntAct/BioGRID) [PMID 17353931]; IDS (BioGRID) [PMID 26186194, 33961781]; INVS (IntAct/BioGRID) [PMID 28514442, 33961781]; KLK15 (BioGRID) [PMID 33961781]; KLK2 (BioGRID) [PMID 33961781]; LMBR1L (BioGRID) [PMID 31073040]; LY86 (BioGRID) [PMID 33961781]; LYZL1 (BioGRID) [PMID 33961781]; MPPE1 (BioGRID) [PMID 33961781]; NCR3 (BioGRID) [PMID 33961781]; NDST1 (IntAct) [PMID 35137078]; NOP9 (IntAct/BioGRID) [PMID 28514442, 33961781]; PFDN1 (IntAct/BioGRID) [PMID 21900206]; PI15 (BioGRID) [PMID 33961781].
EXT2 interacts with PIK3CA (IntAct) [PMID 34591642]; PLD3 (BioGRID) [PMID 35007762]; PRG2 (BioGRID) [PMID 33961781]; PRG3 (BioGRID) [PMID 33961781]; PRKN (BioGRID) [PMID 35509820]; PSCA (BioGRID) [PMID 33961781]; PTPRO (BioGRID) [PMID 28675297]; RBFA (IntAct/BioGRID) [PMID 28514442, 33961781]; RNF4 (BioGRID) [PMID 29180619]; RPS29 (IntAct/BioGRID) [PMID 17353931]; SCGB2A2 (BioGRID) [PMID 33961781]; SDF2L1 (BioGRID) [PMID 33961781]; SFTPC (BioGRID) [PMID 33961781]; SIRPD (BioGRID) [PMID 33961781]; SLC22A2 (IntAct/BioGRID) [PMID 21988832]; SMN1 (IntAct/BioGRID) [PMID 21900206]; SMN2 (IntAct/BioGRID) [PMID 21900206]; SNCG (IntAct/BioGRID) [PMID 17353931]; STK16 (IntAct/BioGRID) [PMID 17353931]; TGOLN2 (BioGRID) [PMID 35696571]; TK1 (IntAct/BioGRID) [PMID 21900206]; TMEM106A (BioGRID) [PMID 33961781]; TMEM106B (BioGRID) [PMID 33545068]; TMPRSS13 (BioGRID) [PMID 33961781]; TRAP1 (BioGRID/HPRD) [PMID 10545594].
EXT2 interacts with TTC19 (IntAct/BioGRID) [PMID 28514442, 33961781]; UGT1A7 (BioGRID) [PMID 33961781]; USP30 (IntAct/BioGRID) [PMID 28514442, 33961781]; VIRMA (BioGRID) [PMID 29507755].
EXT2 is in a complex with EXT1 (IntAct/CORUM) [PMID 10639137, 14681455, 36402845, 36593275].